Organism: Rattus norvegicus
Source: Alliance of Genome Resources disease annotations
Evidence codes: IEA electronic annotation

Associated genes (1):
- Gabrg2 (gamma-aminobutyric acid type A receptor subunit gamma 2): implicated via orthology, IEA based on GABRG2 (Hsa)

Disease: familial febrile seizures 8
A familial febrile seizures that has material basis in heterozygous mutation in the GABRG2 gene on chromosome 5q34.
Identifier: DOID:0111298
Synonyms: familial febrile convulsions 8; FEB8; GEFS+3 familial febrile seizures 8
Parent terms: is a familial febrile seizures
